MDD X SEX INTERACTION
Homo sapiens, Enrichr library GWAS Catalog 2025

Set type: genes mapped to variants associated with a trait
Resource: https://www.ebi.ac.uk/gwas

Genes (25):
FTH1, EIPR1, CAPRIN1, CCDC148, GPM6A, TARS1, IRF8, BCAT1, DNAJC7, CNTN5, ADAM29, SNX4, INCENP, TSN, MFGE8, TRIP11, FBLN5, WWOX, GYPA, LMO2, CSMD1, TBX15, SPAG17, JUP, ARHGEF10L
